Organism: Drosophila melanogaster
Source: FlyEnrichr library GO Biological Process GeneRIF
Set type: genes linked to the term through PubMed papers that mention both

Genes (9):
dap, dpp, H, Rme-8, Rpt2, Skp2, sog, tld, tsg

Gene set: positive regulation of peptidase activity (GO:0010952)
